Integrin alpha-5/beta-1 (ITGA5/B1)
Therapeutic Target Database, clinical trial target



Drugs by highest clinical status
Phase 2: PLN-74809
